GO term: glutathione disulfide oxidoreductase activity
Species: Candida albicans SC5314
Database: Gene Ontology annotations
Description: Catalysis of the reaction: 2 glutathione + electron acceptor = glutathione disulfide + electron donor.
Identifier: GO:0015038
Synonyms: glutathione disulphide oxidoreductase activity
Parent terms: is a disulfide oxidoreductase activity
Child terms with annotated genes: glutathione-disulfide reductase (NADPH) activity (1)
Aspect: molecular function
Evidence codes: IBA biological aspect of ancestor; IEA electronic annotation

Genes annotated directly (6):
- CAALFM_C107630WA (monothiol glutaredoxin): enables, IEA
- CAALFM_C702080WA (uncharacterized protein): enables, IEA; IBA
- TTR1 (dithiol glutaredoxin): enables, IEA; IBA
- CAALFM_C501560CA (glutathione-disulfide reductase): enables, IBA
- GRX3 (monothiol glutaredoxin): enables, IEA
- GRX1 (Grx1p): enables, IBA

Further genes annotated to more specific terms (1):
- GLR1 (glutathione-disulfide reductase)
